# vas deferens cuboidal cell

Organism: Caenorhabditis elegans
Source: WormBase anatomy annotations

cell of cuboidal morphology in male vas deferens.

Genes expressed here (3):
- enpp-1 (Ectonucleotide pyrophosphatase/phosphodiesterase C27A7.1;NUC domain-containing protein): WBPaper00062669
- swm-1 (Serine protease inhibitor swm-1): WBPaper00055797 | partial, WBPaper00055797
- try-5 (Trypsin-like protease try-5): WBPaper00040451; WBPaper00055797

Identifier: WBbt:0008444
Parent terms: is a gon male vdef
